Structure: pre-otic sulcus
Species: Mus musculus
Database: Alliance of Genome Resources curated wild-type expression
Identifier: EMAPA:16161
Parent terms: part of future hindbrain
Aspect: anatomical structure

Genes expressed here (4):
- Casz1 (castor zinc finger 1): (TS12, RNA in situ) PMID:12351199
- Hoxa1 (homeobox A1): (TS12, RNA in situ) PMID:1673098
- Hoxb1 (homeobox B1): (TS13, RNA in situ) PMID:1673098; (TS12, RNA in situ) PMID:1673098
- Pax2 (paired box 2): (TS12, RNA in situ) PMID:11493561
